half bridge of spindle pole body
Schizosaccharomyces pombe, Gene Ontology annotations

Structure adjacent to the plaques of the spindle pole body.

Identifier: GO:0005825
Parent terms: is a cellular anatomical structure; part of spindle pole body
Child terms with annotated genes: half bridge of mitotic spindle pole body (7)
Aspect: cellular component
Evidence codes: IBA biological aspect of ancestor; IEA electronic annotation

Genes annotated directly (1):
- cdc31 (centrin): is active in, IBA | located in, IEA

Further genes annotated to more specific terms (6):
alp4 alp6 gtb1 kms2 mto1 sfi1
